Organism: Homo sapiens
Source: DisGeNET, all sources
Class: Neoplastic Process

Score 0.3 or more (2):
- MED12 (mediator complex subunit 12)
- RARA (retinoic acid receptor alpha)

Score below 0.1, mostly text-mined (149):
TP53, ESR1, ERBB2, RASSF1, LOC110806263, DHCR24, KIT, LMNA, MMP2, MMP11, PRLR, TERT, WNT2, HMGA2, TP63, FST, ANXA6, AR, TRIM23, STS, CCND1, BCL2, C1QBP, CASP3, RUNX3,
CD74, CDH1, CDK4, CDKN2A, CCR5, COL5A1, CST6, CYP1A1, CYP17A1, DAXX, DCN, DDX5, DNMT1, EGFR, EIF4E, FBL, ESR2, ETS1, FGF1, FGFR4, FKBP4, FLNA, MSTN, GJA1, GTF2H4,
HDAC2, HIC1, IARS1, IFNG, IGF2, IL6, CXCR1, IL10, ING1, INHBA, KRT14, LASP1, LTB, MGMT, MMP9, MMP13, MSN, MT1A, MT1B, MT1E, MT1F, MT1G, MT1H, MT1JP, MT1M,
MT1L, MT1X, MTNR1A, MYC, MYD88, NF1, NFKB2, PCNA, PGR, POLB, PPP1R8, KLK10, PSMC6, PTEN, RB1, RHEB, RPE65, S100A6, CCL2, CCL19, SLC5A5, TLR4, TMPO, TWIST1, UVRAG,
VDR, VEGFA, WNT7B, FOSL1, NAA10, ADAM9, CDKL1, EDIL3, IGF2BP1, SCGB1D2, KHDRBS1, POLD3, RAB40B, CKAP4, ADAMTS8, PSIP1, PRAME, CDK20, BRMS1, STEAP1, PELP1, ANAPC7, WNT4, ALG1, GATAD2B,
MTUS1, ZNF398, ZNF410, GOLPH3, CENPK, ADAMTS20, SCIN, SAT2, ACVR1C, SPATA18, ADAMTS18, NUP43, MIR10A, MIR126, MIR183, MIR188, MIR21, MIR221, MIR331, MT1IP, H3P41, H3P30, H3P42, H3P10

Disease: Fibroadenoma
UMLS: C0206650
